Nerve Degeneration
Homo sapiens, Enrichr library DisGeNET

Set type: genes associated with a disease
Resource: https://www.disgenet.org

Genes (144):
OTX2 GHRL ATXN3 SLC6A3 SNCA TNF ZMAT3 OTC PANK2 ABCD1 ADORA1 CDH1 F2 CD4 PFN1 FIG4 IGF2 UNC13A UCHL1 TGFA CDK5R1 PLA2G6 EPOR BCL2 OGG1
MAPK1 C19orf12 IDUA FOLR1 CHCHD10 MPZ EPHA4 CTNNB1 PON1 EIF2S1 PSEN1 FA2H PCNA SIRT1 GALC IDS PINK1 APLP2 IFNG PTPN5 NOS1 SELENOP BAX BAK1 FTL
APP SLC18A2 WDR45 CCNF CP ZBTB20 GARS1 PPARGC1A VCP NEFH TAF15 ARV1 APOE MAPK3 PRKN ADRA1B ATP13A2 DDC LRRK2 SOD2 FGF2 VPS54 SLC1A2 DCTN1 TARDBP
CASP3 AARS2 TH AGTPBP1 LEP HNRNPA1 CHRNB2 PRPH ETS2 C9orf72 LRP8 CFAP410 IGF1 VEGFA GUSB NTF3 CDH2 CTSB PON2 NGFR TANGO2 MATR3 DYRK1A TREM2 GRM4
CHRNA7 UBQLN2 FUS LYST BDNF DAO PPARG ANG ATXN2 CYP2U1 GRIN2D CD9 GLE1 OPTN ZNF274 VAPB SLC1A1 SQSTM1 KCNJ4 GM2A ERBB4 TTC19 TBK1 MFSD8 NGF
SOD1 NTF4 EPO NBN XDH CNR1 NARS2 CD44 TSC2 DDIT4 CNTF KCNJ6 NEK1 COASY CHMP2B GRN PLAT ATRN PON3
